Organism: Danio rerio
Source: Alliance of Genome Resources disease annotations
Evidence codes: IEA electronic annotation

Associated genes (1):
- rnf170 (ring finger protein 170): implicated via orthology, IEA based on RNF170 (Hsa)

Disease: hereditary spastic paraplegia 85
A hereditary spastic paraplegia characterized by onset of motor symptoms (e.g. spasticity and hyperreflexia of the lower limbs) in the first few years of life that has material basis in homozygous or compound heterozygous mutation in the RNF170 gene on chromosome 8p11.21.
Identifier: DOID:0112345
Synonyms: spastic paraplegia 85 autosomal recessive; SPG85
Parent terms: is a autosomal recessive disease; is a hereditary spastic paraplegia
